HNRNPUL2-BSCL2 (Homo sapiens): relations recorded in curated interaction databases

HNRNPUL2-BSCL2 interacts with H4C1 (BioGRID) [PMID 30804502]; H4C11 (BioGRID) [PMID 30804502]; H4C12 (BioGRID) [PMID 30804502]; H4C13 (BioGRID) [PMID 30804502]; H4C14 (BioGRID) [PMID 30804502]; H4C15 (BioGRID) [PMID 30804502]; H4C16 (BioGRID) [PMID 30804502]; H4C2 (BioGRID) [PMID 30804502]; H4C3 (BioGRID) [PMID 30804502]; H4C4 (BioGRID) [PMID 30804502]; H4C5 (BioGRID) [PMID 30804502]; H4C6 (BioGRID) [PMID 30804502]; H4C8 (BioGRID) [PMID 30804502]; H4C9 (BioGRID) [PMID 30804502]; HNRNPH1 (BioGRID) [PMID 26760575]; MYC (BioGRID) [PMID 36424410]; PRKN (BioGRID) [PMID 35509820]; RBX1 (BioGRID) [PMID 30349055]; STIP1 (BioGRID) [PMID 33239621]; TRIM67 (BioGRID) [PMID 36215168].